GO term: negative regulation of protein localization to nucleolus
Species: Sus scrofa
Database: Gene Ontology annotations
Description: Any process that stops, prevents or reduces the frequency, rate or extent of protein localization to nucleolus.
Identifier: GO:1904750
Synonyms: down regulation of protein localisation in nucleolus; down regulation of protein localisation to nucleolus; down regulation of protein localization in nucleolus; down regulation of protein localization to nucleolus; down-regulation of protein localisation in nucleolus; down-regulation of protein localisation to nucleolus
Parent terms: is a negative regulation of protein localization to nucleus; is a regulation of protein localization to nucleolus
Regulates: negatively regulates protein localization to nucleolus
Aspect: biological process
Evidence codes: IEA electronic annotation

Genes annotated directly (1):
- POLR1A (RNA polymerase I subunit A): involved in, IEA
